Organism: Saccharomyces cerevisiae S288C
Source: Saccharomyces Genome Database phenotype annotations

Genes whose perturbation gives this phenotype (77):
- SWA2 (auxilin-like protein SWA2): null, systematic mutation set PMID:15060153
- VMA16 (H(+)-transporting V0 sector ATPase subunit c''): null, systematic mutation set PMID:15060153
- VMA8 (H(+)-transporting V1 sector ATPase subunit D): null, systematic mutation set PMID:15060153
- BUB1 (protein kinase BUB1): null, systematic mutation set PMID:15060153
- HOG1 (mitogen-activated protein kinase HOG1): null, systematic mutation set PMID:15060153
- TAF14 (TATA-binding protein-associated factor TAF14): null, systematic mutation set PMID:15060153
- AIM18 (Aim18p): null, systematic mutation set PMID:15060153
- BCK1 (mitogen-activated protein kinase kinase kinase BCK1): null, systematic mutation set PMID:15060153
- PNS1 (Pns1p): null, systematic mutation set PMID:15060153
- CPR4 (peptidylprolyl isomerase family protein CPR4): null, systematic mutation set PMID:15060153
- HFA1 (acetyl-CoA carboxylase HFA1): null, systematic mutation set PMID:15060153
- SOK2 (Sok2p): null, systematic mutation set PMID:15060153
- SHP1 (protein phosphatase regulator SHP1): null, systematic mutation set PMID:15060153
- YLR334C: null, systematic mutation set PMID:15060153
- UAF30 (Uaf30p): null, systematic mutation set PMID:15060153
- MSK1 (lysine--tRNA ligase MSK1): null, systematic mutation set PMID:15060153
- FES1 (Hsp70 nucleotide exchange factor FES1): null, systematic mutation set PMID:15060153
- ADE4 (amidophosphoribosyltransferase): null, systematic mutation set PMID:15060153
- CCH1 (calcium channel protein CCH1): null, systematic mutation set PMID:15060153
- ARO2 (bifunctional chorismate synthase/riboflavin reductase): null, systematic mutation set PMID:15060153
- RRD1 (peptidylprolyl isomerase RRD1): null, systematic mutation set PMID:15060153
- CLC1 (clathrin light chain CLC1): null, systematic mutation set PMID:15060153
- YKL102C (uncharacterized protein): null, systematic mutation set PMID:15060153
- VPS16 (tethering complex subunit VPS16): null, systematic mutation set PMID:15060153
- YOR331C: null, systematic mutation set PMID:15060153
- CKA1 (casein kinase 2 catalytic subunit CKA1): null, systematic mutation set PMID:15060153
- VMA6 (H(+)-transporting V0 sector ATPase subunit d): null, systematic mutation set PMID:15060153
- TPS1 (alpha,alpha-trehalose-phosphate synthase (UDP-forming) TPS1): null, systematic mutation set PMID:15060153
- FRE8 (putative ferric-chelate reductase): null, systematic mutation set PMID:15060153
- SKY1 (serine/threonine protein kinase SKY1): null, systematic mutation set PMID:15060153
- VMA1 (H(+)-transporting V1 sector ATPase subunit A): null, systematic mutation set PMID:15060153
- LYS5 (holo-): null, systematic mutation set PMID:15060153
- END3 (End3p): null, systematic mutation set PMID:15060153
- THR1 (homoserine kinase): null, systematic mutation set PMID:15060153
- FBP1 (fructose 1,6-bisphosphate 1-phosphatase): null, systematic mutation set PMID:15060153
- BMH2 (14-3-3 family protein BMH2): null, systematic mutation set PMID:15060153
- AFT1 (DNA-binding transcription factor AFT1): null, systematic mutation set PMID:15060153
- IMP1 (endopeptidase catalytic subunit IMP1): null, systematic mutation set PMID:15060153
- SSK1 (mitogen-activated protein kinase kinase kinase SSK1): null, systematic mutation set PMID:15060153
- CIS1 (Cis1p): null, systematic mutation set PMID:15060153
- YCL007C: null, systematic mutation set PMID:15060153
- VMA2 (H(+)-transporting V1 sector ATPase subunit B): null, systematic mutation set PMID:15060153
- VMA5 (H(+)-transporting V1 sector ATPase subunit C): null, systematic mutation set PMID:15060153
- CAX4 (dolichyldiphosphatase): null, systematic mutation set PMID:15060153
- RTN2 (Rtn2p): null, systematic mutation set PMID:15060153
- ERG3 (C-5 sterol desaturase): null, systematic mutation set PMID:15060153
- YEL045C: null, systematic mutation set PMID:15060153
- CCW14 (Ccw14p): null, systematic mutation set PMID:15060153
- YKL169C: null, systematic mutation set PMID:15060153
- VMA3 (H(+)-transporting V0 sector ATPase subunit c): null, systematic mutation set PMID:15060153
- ISC1 (inositol phosphosphingolipid phospholipase): null, systematic mutation set PMID:15060153
- AMS1 (alpha-mannosidase): null, systematic mutation set PMID:15060153
- VPS33 (tethering complex ATP-binding subunit VPS33): null, systematic mutation set PMID:15060153
- IFM1 (translation initiation factor 2): null, systematic mutation set PMID:15060153
- YAR1 (Yar1p): null, systematic mutation set PMID:15060153
- PTK2 (protein kinase PTK2): null, systematic mutation set PMID:15060153
- SNF2 (SWI/SNF catalytic subunit SNF2): null, systematic mutation set PMID:15060153
- DRS2 (aminophospholipid-translocating P4-type ATPase DRS2): null, systematic mutation set PMID:15060153
- VMA22 (Vma22p): null, systematic mutation set PMID:15060153
- POC4 (Poc4p): null, systematic mutation set PMID:15060153
- RPL21A (60S ribosomal protein eL21 RPL21A): null, systematic mutation set PMID:15060153
- CPR3 (peptidylprolyl isomerase CPR3): null, systematic mutation set PMID:15060153
- SOD1 (superoxide dismutase SOD1): null, systematic mutation set PMID:15060153
- MTF1 (RNA polymerase specificity factor): null, systematic mutation set PMID:15060153
- MGM101 (Mgm101p): null, systematic mutation set PMID:15060153
- RVS167 (amphiphysin): null, systematic mutation set PMID:15060153
- VMA7 (H(+)-transporting V1 sector ATPase subunit F): null, systematic mutation set PMID:15060153
- ERG2 (C-8 sterol isomerase ERG2): null, systematic mutation set PMID:15060153
- GLY1 (threonine aldolase GLY1): null, systematic mutation set PMID:15060153
- MSN4 (stress-responsive transcriptional activator MSN4): null, systematic mutation set PMID:15060153
- TPD3 (protein phosphatase 2A structural subunit TPD3): null, systematic mutation set PMID:15060153
- PEP7 (phosphatidylinositol-3-phosphate binding protein): null, systematic mutation set PMID:15060153
- ERG4 (delta(24(24(1)))-sterol reductase): null, systematic mutation set PMID:15060153
- YLR326W (uncharacterized protein): null, systematic mutation set PMID:15060153
- PEP3 (tethering complex subunit PEP3): null, systematic mutation set PMID:15060153
- THR4 (threonine synthase THR4): null, systematic mutation set PMID:15060153
- CYC8 (transcription regulator CYC8): null, systematic mutation set PMID:15060153

Phenotype: resistance to chemicals: decreased (citric acid)
Parent terms: is a resistance to chemicals: decreased
